Glioblastoma
Homo sapiens, Enrichr library Rare Diseases GeneRIF ARCHS4 Predictions

Set type: genes associated with a disease
Resource: https://www.ncbi.nlm.nih.gov/gene/about-generif

Genes (200):
ABCC1, ABL1, ACIN1, ACTN1, ACTN4, ACTR2, ADAM15, ADAM9, AKT1, AKT1S1, ANAPC2, ANKRD52, ANO6, AP3D1, APH1A, ARHGEF11, ARHGEF2, ATP13A3, ATXN2L, ATXN7L3, B4GALT5, BAG6, BCL9L, BLTP2, CALR,
CANX, CAPN2, CAPNS1, CARM1, CCAR2, CDC42BPB, CENPB, CHMP4B, CHPF2, CLIC4, CLTC, CMTR1, CNOT1, CNOT12, CRTAP, CTNNA1, CYFIP1, DHX38, DLST, DNM2, DVL3, ECE1, EIF3B, EIF4G1, ERF,
ERGIC1, ESYT2, ETF1, FAM120A, FAM168B, FLII, FLNA, FOSL2, FUBP3, FURIN, GALNT2, GANAB, GATAD2A, GCN1, GNAI2, GNB1, GNB2, GPR107, GTF3C1, HDGF, HDLBP, HIRA, HNRNPL, HNRNPUL1, HNRNPUL2-BSCL2,
HTT, HUWE1, IGF2R, INCENP, INF2, INPPL1, INTS1, IPO7, IRAK1, ISY1-RAB43, ITGB1, ITGB5, KDM5C, KHSRP, KIRREL1, LAMC1, LAMP1, LASP1, LMNA, LMNB1, LMNB2, LRP10, LRRC59, MAPKAP1, MAPKAPK2,
MGAT4B, MINK1, MLEC, MMP14, MOGS, MPRIP, MSN, MYH9, MYO1C, MYO9B, MYOF, NACC1, NCOR2, NDST1, NFE2L1, NIBAN2, NOMO1, NOP9, NOTCH2, NPLOC4, NUCB1, P4HB, PACSIN2, PALM2AKAP2, PCNX3,
PHRF1, PICALM, PIEZO1, PIP5K1A, PKM, PLCB3, PLXNB2, PNPLA6, POLR2A, PPP6R1, PRKCSH, PRPF8, PRRC2A, PSMD3, PTBP1, PXN, RAB35, RAB5C, RAD23B, RAPGEF1, RPS6KA4, RRBP1, SART1, SBF1, SBNO2,
SCAF1, SDF4, SEC16A, SEC61A1, SELENON, SENP3, SEPTIN9, SERPINH1, SH3BP5L, SHC1, SLC12A4, SLC39A7, SLC4A2, SLC7A1, SMG5, SNX33, SP1, STRN4, SUPT6H, SURF4, SZRD1, TAOK2, TFE3, TIMP2, TLN1,
TM9SF3, TMEM63B, TPD52L2, TPM4, TRAF7, TRAPPC10, TRIM25, TRIM28, TRIO, TRIP12, TRRAP, TTYH3, U2AF2, UBE2Z, UBE3C, UBP1, UBR4, UBTF, UPF1, VCP, WDR1, YKT6, ZC3H7B, ZDHHC5, ZFP91
